GO term: immune response involved in response to exogenous dsRNA
Species: Drosophila melanogaster
Database: Gene Ontology annotations
Description: Any immune response that is involved in response to exogenous dsRNA.
Identifier: GO:1902615
Synonyms: immune response involved in response to exogenous double-stranded RNA
Parent terms: is a immune response; part of response to exogenous dsRNA
Aspect: biological process
Evidence codes: IMP mutant phenotype

Genes annotated directly (2):
- cGlr2 (cGAS-like receptor 2): involved in, IMP PMID:34261128
- cGlr1 (cGAS-like receptor 1): involved in, IMP PMID:34261127; IMP PMID:34261128
